Organism: Homo sapiens
Source: Enrichr library IDG Drug Targets 2022
Set type: protein targets of a drug or compound
Resource: https://drugcentral.org/

Genes (18):
ALOX15, MAOA, CA2, MAOB, CYP2C9, MAPK1, UGT1A6, IDO2, AKR1B1, TBXAS1, IDO1, GYS2, PPARG, PTPN1, CYP3A4, ABCB11, ADORA3, HTR2B

Gene set: Troglitazone
